Organism: Homo sapiens
Source: miEAA, GO Annotations indirect mature

microRNAs (663):
hsa-miR-129-2-3p, hsa-miR-4280, hsa-miR-526b-3p, hsa-miR-143-3p, hsa-miR-6765-5p, hsa-miR-1252-3p, hsa-miR-8089, hsa-miR-215-5p, hsa-miR-874-3p, hsa-miR-4696, hsa-miR-6506-5p, hsa-miR-4480, hsa-miR-518c-3p, hsa-miR-4757-3p, hsa-miR-3175, hsa-miR-1255b-5p, hsa-miR-6133, hsa-miR-4670-3p, hsa-miR-6801-5p, hsa-miR-15b-5p, hsa-miR-4777-5p, hsa-miR-654-5p, hsa-miR-612, hsa-miR-495-3p, hsa-miR-7157-5p,
hsa-miR-4799-5p, hsa-miR-1206, hsa-miR-3925-5p, hsa-miR-6077, hsa-miR-3155b, hsa-miR-3187-3p, hsa-miR-6790-5p, hsa-miR-3197, hsa-miR-3184-5p, hsa-miR-5700, hsa-miR-136-5p, hsa-miR-4645-5p, hsa-miR-4729, hsa-miR-3150a-3p, hsa-miR-1910-3p, hsa-miR-4673, hsa-miR-8073, hsa-miR-6795-3p, hsa-miR-8082, hsa-miR-2355-3p, hsa-miR-4493, hsa-miR-548o-3p, hsa-miR-766-5p, hsa-miR-1827, hsa-miR-6831-5p,
hsa-miR-6771-3p, hsa-miR-1285-3p, hsa-miR-148b-3p, hsa-miR-4755-3p, hsa-miR-146a-5p, hsa-miR-3666, hsa-miR-3166, hsa-miR-335-5p, hsa-miR-586, hsa-miR-101-3p, hsa-miR-6068, hsa-miR-6888-5p, hsa-miR-4736, hsa-miR-6127, hsa-miR-518c-5p, hsa-miR-1301-3p, hsa-miR-3682-3p, hsa-miR-5590-3p, hsa-miR-2682-5p, hsa-miR-99a-5p, hsa-miR-23a-3p, hsa-miR-6840-3p, hsa-miR-518a-3p, hsa-miR-494-3p, hsa-miR-15a-5p,
hsa-miR-6887-3p, hsa-miR-3128, hsa-miR-6860, hsa-miR-6715a-3p, hsa-miR-6783-5p, hsa-miR-378i, hsa-miR-3943, hsa-miR-3691-5p, hsa-miR-339-5p, hsa-miR-1272, hsa-miR-199a-3p, hsa-miR-6808-5p, hsa-miR-6732-3p, hsa-miR-410-3p, hsa-miR-5584-5p, hsa-miR-200b-3p, hsa-miR-4667-5p, hsa-miR-125a-3p, hsa-miR-1297, hsa-miR-451a, hsa-miR-5682, hsa-miR-6516-5p, hsa-miR-1184, hsa-miR-6124, hsa-miR-190a-3p,
hsa-miR-7106-5p, hsa-miR-3178, hsa-miR-6881-3p, hsa-miR-6785-5p, hsa-miR-511-3p, hsa-miR-1205, hsa-miR-5003-5p, hsa-miR-21-5p, hsa-miR-4658, hsa-miR-4458, hsa-miR-6883-5p, hsa-miR-454-3p, hsa-miR-10b-5p, hsa-miR-6499-3p, hsa-miR-595, hsa-miR-590-3p, hsa-miR-1-3p, hsa-let-7i-5p, hsa-miR-374b-5p, hsa-miR-4635, hsa-miR-6825-5p, hsa-let-7b-5p, hsa-miR-195-5p, hsa-miR-197-3p, hsa-miR-545-5p,
hsa-miR-6880-5p, hsa-miR-3189-3p, hsa-miR-330-5p, hsa-miR-665, hsa-miR-523-5p, hsa-miR-548ah-3p, hsa-miR-4701-5p, hsa-miR-4737, hsa-miR-4478, hsa-miR-661, hsa-miR-6769b-5p, hsa-miR-22-3p, hsa-miR-411-5p, hsa-miR-373-3p, hsa-miR-520g-5p, hsa-miR-619-5p, hsa-miR-548ac, hsa-miR-1912-3p, hsa-miR-4486, hsa-miR-519d-3p, hsa-miR-22-5p, hsa-miR-8062, hsa-miR-3122, hsa-miR-5580-3p, hsa-miR-4781-3p,
hsa-miR-6086, hsa-miR-641, hsa-miR-208b-3p, hsa-miR-558, hsa-let-7e-5p, hsa-miR-6837-3p, hsa-let-7d-5p, hsa-miR-6733-5p, hsa-miR-302c-3p, hsa-miR-6875-5p, hsa-miR-490-5p, hsa-miR-5787, hsa-miR-125b-5p, hsa-miR-126-3p, hsa-miR-340-5p, hsa-miR-3675-3p, hsa-miR-203a-3p, hsa-miR-3929, hsa-miR-181a-5p, hsa-miR-4796-3p, hsa-miR-200b-5p, hsa-miR-484, hsa-miR-4654, hsa-miR-1273h-5p, hsa-miR-30c-1-3p,
hsa-miR-4423-3p, hsa-miR-4768-3p, hsa-miR-6884-5p, hsa-miR-206, hsa-miR-185-3p, hsa-miR-3913-5p, hsa-miR-3928-3p, hsa-miR-422a, hsa-miR-3130-5p, hsa-miR-6761-5p, hsa-miR-93-3p, hsa-miR-573, hsa-miR-101-5p, hsa-miR-4310, hsa-miR-26b-5p, hsa-miR-3667-3p, hsa-miR-4667-3p, hsa-miR-6817-3p, hsa-miR-3681-3p, hsa-miR-149-3p, hsa-miR-4787-3p, hsa-let-7c-5p, hsa-miR-1229-3p, hsa-miR-4709-3p, hsa-miR-3123,
hsa-miR-326, hsa-miR-3612, hsa-miR-4293, hsa-miR-522-5p, hsa-miR-5093, hsa-miR-3689d, hsa-miR-1202, hsa-miR-4668-5p, hsa-miR-383-3p, hsa-miR-301b-3p, hsa-miR-155-3p, hsa-miR-3609, hsa-miR-1276, hsa-miR-19a-3p, hsa-miR-520e-3p, hsa-miR-6827-3p, hsa-miR-6826-3p, hsa-miR-365b-5p, hsa-miR-4465, hsa-miR-548av-5p, hsa-miR-100-5p, hsa-miR-4502, hsa-miR-550b-2-5p, hsa-miR-4514, hsa-miR-6503-3p,
hsa-miR-496, hsa-miR-3127-3p, hsa-miR-148a-3p, hsa-miR-4728-5p, hsa-miR-1225-3p, hsa-miR-16-5p, hsa-miR-633, hsa-miR-34a-5p, hsa-miR-4649-3p, hsa-let-7a-5p, hsa-miR-130b-3p, hsa-miR-141-5p, hsa-miR-548ag, hsa-miR-2278, hsa-miR-6770-5p, hsa-miR-548k, hsa-miR-1265, hsa-miR-1233-5p, hsa-miR-1225-5p, hsa-miR-6875-3p, hsa-miR-3689c, hsa-miR-218-5p, hsa-miR-4725-3p, hsa-miR-1229-5p, hsa-miR-133b,
hsa-miR-6856-5p, hsa-miR-4742-3p, hsa-miR-619-3p, hsa-miR-3606-3p, hsa-miR-580-3p, hsa-miR-1247-3p, hsa-miR-208a-3p, hsa-miR-4695-5p, hsa-miR-1303, hsa-miR-548c-3p, hsa-miR-520a-3p, hsa-miR-128-3p, hsa-miR-6513-5p, hsa-miR-92a-3p, hsa-miR-6779-5p, hsa-miR-152-3p, hsa-miR-548x-3p, hsa-miR-34b-3p, hsa-miR-6502-3p, hsa-miR-6893-5p, hsa-miR-155-5p, hsa-miR-6834-5p, hsa-miR-30e-5p, hsa-miR-20a-5p, hsa-miR-6739-5p,
hsa-miR-320a-3p, hsa-miR-23b-3p, hsa-miR-30d-5p, hsa-miR-6849-5p, hsa-miR-3189-5p, hsa-miR-548aj-3p, hsa-miR-3150b-3p, hsa-miR-302a-3p, hsa-miR-5697, hsa-miR-3679-3p, hsa-miR-5011-5p, hsa-miR-580-5p, hsa-miR-518e-5p, hsa-miR-4638-3p, hsa-miR-1468-3p, hsa-miR-3194-5p, hsa-miR-548d-3p, hsa-miR-6872-3p, hsa-miR-92a-2-5p, hsa-miR-518d-5p, hsa-miR-577, hsa-miR-4510, hsa-miR-598-3p, hsa-miR-221-5p, hsa-miR-519a-3p,
hsa-miR-98-5p, hsa-miR-138-5p, hsa-miR-6756-5p, hsa-miR-3116, hsa-miR-4534, hsa-miR-3529-5p, hsa-miR-3163, hsa-miR-6832-5p, hsa-miR-130a-5p, hsa-miR-106a-3p, hsa-miR-615-3p, hsa-miR-6779-3p, hsa-miR-193b-3p, hsa-miR-3173-3p, hsa-miR-585-5p, hsa-miR-382-3p, hsa-miR-4683, hsa-miR-651-3p, hsa-miR-4684-3p, hsa-miR-340-3p, hsa-miR-4689, hsa-miR-4519, hsa-miR-624-3p, hsa-miR-550a-3-5p, hsa-miR-548aa,
hsa-miR-5089-5p, hsa-miR-142-5p, hsa-miR-637, hsa-miR-216b-5p, hsa-miR-6728-5p, hsa-miR-548ap-3p, hsa-miR-526a-5p, hsa-miR-192-5p, hsa-miR-4318, hsa-miR-658, hsa-miR-7160-5p, hsa-miR-23c, hsa-miR-6780a-5p, hsa-miR-448, hsa-miR-31-5p, hsa-miR-518f-3p, hsa-miR-876-3p, hsa-miR-7112-5p, hsa-miR-29a-3p, hsa-miR-934, hsa-miR-3616-5p, hsa-miR-6871-3p, hsa-miR-548s, hsa-miR-6720-5p, hsa-miR-3121-3p,
hsa-miR-3158-5p, hsa-miR-4434, hsa-miR-3153, hsa-miR-184, hsa-miR-6758-5p, hsa-miR-570-5p, hsa-miR-30e-3p, hsa-miR-130a-3p, hsa-miR-548t-3p, hsa-miR-1227-3p, hsa-miR-4659a-3p, hsa-miR-3681-5p, hsa-miR-605-3p, hsa-miR-4650-3p, hsa-miR-1288-5p, hsa-miR-4457, hsa-miR-491-5p, hsa-miR-4477a, hsa-miR-378f, hsa-miR-548aw, hsa-miR-885-5p, hsa-miR-193a-3p, hsa-miR-203b-3p, hsa-miR-7110-3p, hsa-miR-149-5p,
hsa-miR-513a-3p, hsa-miR-6507-5p, hsa-miR-17-5p, hsa-miR-5693, hsa-miR-6514-5p, hsa-miR-5703, hsa-miR-4284, hsa-miR-4684-5p, hsa-miR-3942-5p, hsa-miR-374c-3p, hsa-miR-30c-2-3p, hsa-miR-3192-5p, hsa-miR-518b, hsa-miR-519b-3p, hsa-miR-550a-5p, hsa-miR-3190-5p, hsa-miR-378c, hsa-miR-6799-5p, hsa-miR-6823-5p, hsa-miR-542-3p, hsa-miR-3157-5p, hsa-miR-499a-5p, hsa-miR-548h-3p, hsa-miR-5692a, hsa-miR-2467-3p,
hsa-miR-3927-3p, hsa-miR-4302, hsa-miR-6512-3p, hsa-miR-105-5p, hsa-miR-7977, hsa-miR-4451, hsa-miR-324-5p, hsa-miR-548z, hsa-miR-671-5p, hsa-let-7g-5p, hsa-miR-202-3p, hsa-miR-1253, hsa-miR-5582-3p, hsa-miR-759, hsa-miR-3191-5p, hsa-miR-548t-5p, hsa-miR-6511a-5p, hsa-miR-3684, hsa-miR-125b-2-3p, hsa-miR-3915, hsa-miR-6809-5p, hsa-miR-548as-3p, hsa-miR-548p, hsa-miR-8063, hsa-miR-6769a-3p,
hsa-miR-513c-3p, hsa-miR-548ai, hsa-miR-518f-5p, hsa-miR-372-3p, hsa-miR-519b-5p, hsa-miR-520b-3p, hsa-miR-6079, hsa-miR-505-3p, hsa-miR-802, hsa-miR-6828-5p, hsa-miR-6754-3p, hsa-miR-6744-5p, hsa-miR-4536-5p, hsa-miR-30a-3p, hsa-miR-548az-5p, hsa-miR-26a-5p, hsa-miR-203a-5p, hsa-miR-708-5p, hsa-miR-3658, hsa-miR-222-3p, hsa-miR-4257, hsa-miR-223-3p, hsa-miR-4295, hsa-miR-485-5p, hsa-miR-2681-5p,
hsa-miR-2681-3p, hsa-miR-4722-5p, hsa-miR-520c-3p, hsa-miR-106a-5p, hsa-miR-944, hsa-miR-124-3p, hsa-miR-9-5p, hsa-miR-17-3p, hsa-miR-548ba, hsa-miR-4738-3p, hsa-miR-503-3p, hsa-miR-522-3p, hsa-miR-6807-5p, hsa-miR-1323, hsa-miR-3065-3p, hsa-miR-4687-5p, hsa-miR-375-3p, hsa-miR-338-3p, hsa-miR-93-5p, hsa-miR-1271-3p, hsa-miR-3617-5p, hsa-miR-588, hsa-miR-30a-5p, hsa-miR-16-1-3p, hsa-miR-3972,
hsa-miR-365b-3p, hsa-miR-5580-5p, hsa-miR-541-3p, hsa-miR-519c-5p, hsa-miR-455-3p, hsa-miR-4703-5p, hsa-miR-6756-3p, hsa-miR-6849-3p, hsa-miR-18a-5p, hsa-miR-106b-5p, hsa-miR-188-5p, hsa-miR-654-3p, hsa-miR-6873-5p, hsa-miR-519c-3p, hsa-miR-2110, hsa-miR-3973, hsa-miR-601, hsa-miR-939-5p, hsa-miR-378d, hsa-miR-4648, hsa-miR-27a-3p, hsa-miR-8054, hsa-miR-650, hsa-miR-4775, hsa-miR-5587-5p,
hsa-miR-625-3p, hsa-miR-4433a-3p, hsa-miR-6734-3p, hsa-miR-92b-3p, hsa-miR-765, hsa-miR-125a-5p, hsa-miR-4692, hsa-miR-4537, hsa-miR-196a-3p, hsa-miR-192-3p, hsa-miR-30b-5p, hsa-miR-4653-3p, hsa-miR-27a-5p, hsa-miR-887-5p, hsa-miR-4475, hsa-miR-4709-5p, hsa-miR-7158-5p, hsa-miR-378h, hsa-miR-877-3p, hsa-miR-224-3p, hsa-miR-548f-5p, hsa-miR-6509-3p, hsa-miR-3126-5p, hsa-miR-107, hsa-miR-3689a-3p,
hsa-miR-6766-5p, hsa-miR-4716-5p, hsa-miR-498-5p, hsa-miR-30b-3p, hsa-miR-25-5p, hsa-miR-520c-5p, hsa-miR-378a-3p, hsa-miR-196b-5p, hsa-miR-7158-3p, hsa-miR-1343-5p, hsa-miR-548bb-3p, hsa-miR-4786-5p, hsa-miR-513b-5p, hsa-miR-548g-5p, hsa-miR-5187-5p, hsa-miR-4428, hsa-miR-3187-5p, hsa-miR-3665, hsa-miR-520d-3p, hsa-miR-1278, hsa-miR-6131, hsa-miR-6778-5p, hsa-miR-7111-3p, hsa-miR-548x-5p, hsa-miR-519a-5p,
hsa-miR-450a-1-3p, hsa-miR-103a-3p, hsa-miR-5006-5p, hsa-miR-299-5p, hsa-miR-6504-3p, hsa-miR-216a-3p, hsa-miR-548am-3p, hsa-miR-19a-5p, hsa-miR-574-5p, hsa-miR-5189-5p, hsa-miR-409-3p, hsa-miR-4769-5p, hsa-miR-3155a, hsa-miR-4436b-5p, hsa-miR-378b, hsa-miR-4455, hsa-miR-548ae-3p, hsa-miR-4732-3p, hsa-miR-374b-3p, hsa-miR-4516, hsa-miR-7-5p, hsa-miR-4508, hsa-miR-4500, hsa-miR-6851-5p, hsa-miR-607,
hsa-miR-4323, hsa-miR-6866-3p, hsa-miR-3662, hsa-miR-6891-5p, hsa-miR-365a-5p, hsa-miR-493-3p, hsa-miR-6715b-3p, hsa-miR-449c-5p, hsa-miR-518e-3p, hsa-miR-3688-3p, hsa-miR-1228-3p, hsa-miR-3127-5p, hsa-miR-6130, hsa-miR-134-3p, hsa-miR-6788-5p, hsa-miR-2392, hsa-miR-4271, hsa-miR-20b-5p, hsa-miR-302e, hsa-miR-3659, hsa-miR-1295b-5p, hsa-miR-301a-3p, hsa-miR-4767, hsa-miR-129-1-3p, hsa-miR-6780a-3p,
hsa-let-7f-5p, hsa-miR-1277-5p, hsa-miR-4659b-3p, hsa-miR-6824-3p, hsa-miR-29b-3p, hsa-miR-34b-5p, hsa-miR-6764-3p, hsa-miR-6126, hsa-miR-7851-3p, hsa-miR-3185, hsa-miR-4275, hsa-miR-302d-3p, hsa-miR-3937, hsa-miR-19b-3p, hsa-miR-378a-5p, hsa-miR-6129, hsa-miR-548j-3p, hsa-miR-6780b-5p, hsa-miR-1294, hsa-miR-548ao-3p, hsa-miR-181a-2-3p, hsa-miR-939-3p, hsa-miR-4693-5p, hsa-miR-412-3p, hsa-miR-365a-3p,
hsa-miR-892a, hsa-miR-4482-5p, hsa-miR-377-5p, hsa-miR-6083, hsa-miR-4784, hsa-miR-6763-5p, hsa-miR-6873-3p, hsa-miR-302b-3p, hsa-miR-4435, hsa-miR-548aj-5p, hsa-miR-548aq-3p, hsa-miR-940, hsa-miR-582-5p, hsa-miR-335-3p, hsa-miR-221-3p, hsa-miR-378e, hsa-miR-27b-5p, hsa-miR-4717-3p, hsa-miR-4700-5p, hsa-miR-1911-3p, hsa-miR-3689b-3p, hsa-miR-381-5p, hsa-miR-423-5p, hsa-miR-30d-3p, hsa-miR-24-3p,
hsa-miR-185-5p, hsa-miR-518d-3p, hsa-miR-6753-5p, hsa-miR-144-3p, hsa-miR-1255a, hsa-miR-3663-5p, hsa-miR-7114-5p, hsa-miR-555, hsa-miR-3926, hsa-miR-548ah-5p, hsa-miR-374a-5p, hsa-miR-4505, hsa-miR-379-5p

microRNA set: negative regulation of innate immune response (GO:0045824)
